# posteromedial visual area, layer 2/3

Organism: Mus musculus
Source: Enrichr library Allen Brain Atlas
Set type: genes expressed above or below the brain average in a brain structure
Resource: http://www.brain-map.org/

Up-regulated or higher (301):
Abraxas1, Acap1, Adcy7, Adh4, Adrb1, Amotl2, Ankrd34a, Aoah, Apbb3, Arfip1, Arfrp1, Arhgap1, Arhgap32, Arl13b, Asgr2, Atoh8, Atp12a, Atpaf2, Bak1, Bhlhe40, Bmpr1b, C10ORF107, C11ORF52, C17ORF53, C1ORF158,
C2cd4a, C2ORF70, C3ar1, C3ORF70, C6ORF165, Ca5b, Camp, Card11, Casp8, Cbr3, Ccdc159, Ccdc182, Ccl24, Ccn1, Ccnt1, Cd163, Cdc42ep3, Cdh12, Cdkn1a, Cenpb, Cercam, CLEC18B, Clu, Cnot3, Col9a2,
Cplx3, Crybb1, Crygc, Csta1, Cux2, CXORF56, Cyb5rl, Dact2, Dapk2, Dclk1, Dctn6, DEFB116, Dennd5b, Depdc1b, Dhh, Hrh2, Dio2, Dsg1a, Dtl, Dusp14, Dusp6, Dvl2, Dydc1, Edn2, Egln1,
Egr1, Egr2, Eif1ad, Elovl2, Enam, Etv2, Exoc5, Fadd, Fancc, Fat4, Fbxl12, Fgf23, Fgf5, Fhit, Fosb, Frem2, Frmd6, Fxyd4, Gadd45b, Gale, Galnt7, Gatad2a, Ghrl, Gins2, Gipc2,
Glt8d2, Gnat2, Gnb1l, Gpr15, Gsc2, Gucy1a1, Hacd2, Haus7, Hdac7, Heatr5a, Hes5, Hgd, HIST2H2BF, Hmgcr, Hoxc12, Hrh1, Ica1l, Icam2, Ifitm3, Igsf9, Il17d, Il1f10, Invs, Iqcf5, Irs2,
Jpt2, Jsrp1, Kcne3, Kcnh3, Kcnmb3, Kcnq5, KIAA0586, KIAA1244, KIAA1462, Kif2c, Klf4, Klhl10, Krt79, Lgals4, Litaf, LOC102723903, Lrg1, Lrig3, Lrrc19, Ltk, Lyl1, Mapk4, Mei4, Mertk, Msrb3,
Mto1, Mtpn, Mybl1, Mynn, Myo1e, Myo6, Myocd, Nadk, Naif1, Nectin3, Nfix, Ngrn, Nherf4, Nlrp2, Nmd3, Nme8, Nop53, Nptx2, Nr4a1, Tec, Nrk, Nsun3, Nup160, Or1b1, Osbpl10,
Otx1, Pah, Pak5, Pak6, Pamr1, Parp12, Pbk, Pde3b, Pdp1, Pdzrn3, Per1, Pigh, Pign, Pik3c2g, Pim3, Pkmyt1, Plb1, Pld5, Plp2, Ccn3, Pnlip, Pnmt, Pole, Polr2c, Polr3g,
Popdc2, Ppat, Ppfibp2, Prag1, Procr, Prr16, Prr3, Psmc3ip, Psmd4, Ptgs2, Pum1, Pycr2, R3hdm2, Rac2, Rdm1, Rfx4, Rgmb, Rhbdl2, Rhoc, Rnf213, Rpe65, Rpp25, Rsad2, S100a1, S100a4,
Safb2, Sart1, Satb2, Scel, Sec61b, Senp7, Sf3b1, Sgsm1, Sil1, Slamf6, Slc10a1, Slc16a11, Slc27a5, Slc28a1, Slc39a8, Slc9a9, Smpdl3b, Sox17, Sox18, Spats2l, Specc1l, Spopl, Spsb2, Srpk3, St3gal5,
St6galnac2, Stard8, Ston2, Stx3, Sun5, Susd4, Syt8, Tab3, Taf2, Tanc2, Tbc1d30, Tes, Tex264, Tg, Tgfbr1, Tgm4, Tmc2, Tmem217, Tmem45b, Tmem82, Tnfrsf11a, Tnfrsf13c, Tnfrsf14, Tnfrsf17, Tnfrsf19,
Tnrc18, Togaram1, Tra2a, Tram1l1, Trib1, Trim28, Tspo2, Ttbk1, Ttc38, Txlnb, Ube2i, Ubtd2, Ugt2a2, Unc13c, Upk2, Upk3b, Usp43, Usp51, Vil1, Vps13a, Wnt10a, Zbtb16, Zbtb45, Zdhhc16, Zfp74,
ZNF627

Down-regulated or lower (300):
Inpp5f, Lancl3, Nanos2, Radil, Tmod3, Jund, Fah, Gjc3, Pofut2, Apom, Lag3, Fhad1, Traf5, Plcl1, Sms, C14ORF166, Mtor, Vps11, Mrps22, Caprin1, Arf6, Mrm2, Amigo1, Pik3r4, Ppcs,
Nfu1, Ache, Frmd4a, Plk3, Akap8, Shmt1, Phlpp1, Chst2, Sf3a1, Rusc1, Pnpla2, Fads1, Kif13b, Phf2, Abhd3, Tcf15, Sanbr, Kctd9, Bpnt2, Ndufa7, Ca2, Atp5pb, Rcn2, Tmem14c, G6pc3,
Rpl18a, Capza1, Napb, Adcy4, Rfxank, Aspa, Carhsp1, Tmem63a, Plekhh1, Arhgdia, Col11a1, Myo3b, Rps18, Noc3l, Hsd17b10, Ift52, Uqcrc2, B3galt5, Sars1, Sfn, Cab39l, Rad54l, Utp6, H1f8, Pkd2l2,
Slc1a1, Rps6, Sema5a, Mrps23, Cdk18, Eif2b2, Kdm6a, Myom2, Grhl2, Scand1, Htr2c, Accs, Cntn2, Cmtm5, Bbs7, Anapc2, Daam2, Abcc2, Plekhf2, Ssr1, Adgrg1, Ldlr, Sspo, Dync2h1, Immt,
Gabarap, Wscd1, Nudt1, Dgkq, Septin4, Tppp3, Bckdhb, Carmil3, Adcy5, Tbrg4, Psat1, Abcd4, Mylk, Dennd5a, Glyr1, Slc17a6, Drap1, Als2, Msx2, Bsg, Mag, Iscu, Elf2, Sar1b, Dennd1b,
C19ORF52, Fa2h, S100b, Zfp276, Aaas, Mrps5, Sec24d, Ergic2, Mog, Trpc4ap, Mdc1, Lig1, Fam162a, Get1, Timcc, Glo1, Slc6a9, Tmeff1, Tgds, Nrbp1, Slc38a1, Npc1, Rbm5, Mtss2, Adi1,
Gtf3c6, Kdm5d, Hdac3, Tpp2, Gsn, C16ORF13, Dcaf10, Sypl1, Tspan2, Pnpo, Abhd14b, Kcnj13, Tkt, Tubb4a, Tcta, Cops5, Pacs2, Crat, Ndufaf1, Arl2, Rimkla, Rhbdf2, Lgals8, Rasgrp3, Gjb1,
Txndc5, RPS4Y1, Sema6d, Hexb, Ldhd, Tmpo, Gltp, Itgb1, Slc5a3, Abca2, Col1a2, Atp1a4, Alg2, Nts, Gfra1, Zfp410, Auh, Adamts12, Arhgef10, Pla2g6, Klhl24, Mad1l1, Adamts5, Gprc5b, Slc33a1,
Srbd1, Mef2b, Coro2a, Rbm4, Ints1, Vcp, Aimp2, Mepce, Eif4a1, Rps28, Fdps, Tmem186, Morc3, Itpk1, Gsto1, Tmem184c, Prelid3b, Armc6, Rps12, Ptgr2, Epm2aip1, Metap1d, Slc7a5, Osbpl9, Amy2b,
Trabd, Prune2, Atp1a2, Spata7, Vit, Olig1, Entpd3, Usp54, Ccdc85a, Ampd3, Cldn11, Hes6, Galnt1, Ppcdc, Hspa4l, Slc8a3, Gpr137, Slc16a4, Endod1, Begain, Arhgap44, Zxdc, Rfk, Tnni1, Ranbp10,
Slc45a1, Cr1l, Pink1, Gtf2i, Disp2, Pcmtd1, Anln, Rbm14, Hook3, Fxr1, Pecr, Ntf5, Parn, Ngdn, Tspan7, St8sia1, Prkcsh, C12ORF10, Nsfl1c, Dgka, Lss, Bbox1, Gtf3c5, Arrdc3, Dync1h1,
Psapl1, Dtd1, Aurkb, Rps6ka5, Qdpr, Slc25a17, P4ha2, Rpl30, Dnaja4, Use1, Tbxas1, Tmem25, Slco3a1, Arhgef12, Ret, Tmlhe, Fbxo44, Ano4, Mpnd, Aspm, Hgfac, Gpr37, Klhl17, Sat1, Jun
